Organism: Homo sapiens
Source: ChEA3 tissue library, colon
Content: genes co-expressed with the factor in samples of this tissue

Co-expressed genes (300):
PIK3IP1, ERMARD, TRDV1, ZNF276, CXorf65, DMAP1, VAMP2, CLEC2D, AGER, CD40LG, KRABD4, SEC31B, CLK2, TTC31, PPP1R3E, CSK, PDE7A, EZH1, EVL, RASAL3, CARMIL2, DENND4B, ARHGEF1, FCER2, PYHIN1,
ZNF266, MSL1, ZNF862, AHSA2P, CRIP3, POLM, TRBC1, LTB, RASGRP2, CMTM5, ZSCAN9, RP11-1180F24.1, P2RY8, ANKRD13D, NSUN5P1, ACAP1, CTC-493P15.2, TBC1D10C, NAPSA, FCRL2, VAV1, TRBC2, CH507-9B2.9, ZNF671, ARMH1,
CDC42SE1, SASH3, HEXD, MAP4K1, FCRL1, KLRK1, CD37, TYK2, TRBV11-3, TRDC, SLC15A2, RAB37, CCNDBP1, CLEC17A, TRBV11-1, CYBC1, SAP25, ZNF589, CCDC39, DGKA, WASH2P, TCF7, P2RX5, NLRC3, SLAMF6,
LCK, PRKCB, PABPN1L, ARHGAP45, FAM193B, ANKRD13A, TAS2R5, SLC25A35, CERKL, ARHGAP4, ITGAL, ALOX12, TRAF3IP3, FCRL3, IGHD, SNX11, CTC-479C5.12, FLOT2, CTC-435M10.3, CAMK4, SEPTIN1, NPRL3, GIMAP7, BLK, FCMR,
RIPOR2, PIK3CD, PRKD2, GPSM3, PLA2G4B, ITK, RP11-1094M14.8, DEF6, ANAPC4, GIMAP1-GIMAP5, PPM1M, SUPT20H, MLLT6, SIPA1, PLCB2, RP4-725G10.3, OR7E125P, PCP2, AMY2B, STK10, RP11-564A8.8, TRAC, CRTC2, FO538757.2, KLRB1,
PSD4, SEMA4D, S1PR4, NUAK2, AKAP17A, GPR18, RP11-327P2.7, TRAT1, RP11-351I21.6, TTC13, RP4-796I17.5, TRIM66, PRR14, NHLRC1, VSTM1, AKNA, CORO1A, FNBP4, TRBV7-9, DASS-161H22.6, RP13-13A3.1, TRBV4-1, ATG16L2, C11orf21, SEPTIN6,
LINGO3, CCT4P2, ZBTB14, RGL2, GNRH1, AP5Z1, LDLRAP1, HVCN1, DGKZ, CTD-2545M3.6, RAF1, ARRDC2, BTK, NCF1B, GZMM, FHP1, RP11-744H18.1, FGD3, TSPAN32, AC009541.1, RCSD1, IKZF1, MARCHF9, LRCH4, ARHGAP30,
OR13A1, EML3, CAPN10, RP1-144F13.4, TNK2, JAK3, CARD11, GABRG1, CEBPE, AK4P6, DAP3P1, NHP2P2, RP11-780M14.1, ARGLU1, SNRPGP10, MTSS1, TRAV12-1, LAT, RP11-248J23.7, MOB3A, AL161905.1, CTD-2528L19.3, NIBAN3, ZFTRAF1, RP11-262D11.2,
DCAF8, SAMD3, MAL, OR4N5, JMJD7-PLA2G4B, RP1-102G20.4, FMNL1, YPEL3, STAT5A, RP11-451O13.1, TMC8, OTUD5, ZNF613, PACS1, OR2T33, DEFB123, OR7E59P, TUBGCP6, TRGC2, AC019185.2, MICOS10P2, EOMES, TTLL3, RP11-294C11.8, PAN2,
DEFA9P, GRK2, HSPE1P2, SRIP3, RPS15AP24, FAM78A, DBNL, RP11-311P8.2, FTLP8, AC013467.1, ARHGEF2, RNF166, CSNK1A1P3, EVI2B, CTD-2557P19.4, RP11-90D4.4, ARHGDIB, FTLP19, RP11-101E19.8, TUBAP1, CD79B, RP11-960H2.1, RP11-140I16.2, RP11-75L1.2, LAT2,
SP140L, C1QBPP1, RP11-552J9.9, PTPRCAP, ZNF76, TRGC1, PARP6, OR4P1P, OR4K15, CCDC88B, RP11-145A3.4, CYP2T3P, LEF1, OR10B1P, CSAD, HLA-A, SETD1B, AC012354.8, FAM229A, OR6K1P, CRIPAK, PRELID3BP5, HNRNPDL, CIR1P1, AC144838.3,
UBXN6, RP11-1110J8.1, KCNAB2, UPK3BL1, CH17-128G5.1, OR4A21P, GGT4P, COQ8A, RPL12P6, OR56A4, CD48, CLASRP, IGHV1OR15-6, AC136352.2, NPM1P17, AC068538.2, AC016734.2, FMO6P, ORMDL1, OR2AT1P, LAPTM5, SEC11B, TRAV41, NLRP1, HLA-C

Transcription factor: MTERF4 (mitochondrial transcription termination factor 4)
